# regulation of leukocyte migration

Organism: Homo sapiens
Source: Harmonizome dataset GO Biological Process Annotations 2023
Set type: biological process
Association: gene-biological process associations from curated gene annotations
Measurement: association by literature curation

Any process that modulates the frequency, rate, or extent of leukocyte migration. (Gene Ontology, GO_0002685)

Genes (14):
ADTRP ANXA1 BST1 CD81 HMOX1 HOXA7 MADCAM1 MIA3 NCKAP1L RAC2 TNFRSF18 TNFSF18 VEGFA ZP3

Link: http://amigo.geneontology.org/amigo/term/GO_0002685
